LRP10
Homo sapiens, Harmonizome dataset Pathway Commons Protein-Protein Interactions

low density lipoprotein receptor-related protein 10.  (NCBI Entrez Gene Database, 26020)

Link: http://www.ncbi.nlm.nih.gov/gene/26020
Set type: interacting protein
Association: protein-protein associations from low-throughput or high-throughput protein-protein interaction data
Measurement: association by data aggregation

Genes (488):
ABR ACAP2 ACOT11 ACTN4 ADAM10 ADRM1 AGK AGRN AHNAK AIDA AKT1S1 ANKRD11 ANXA1 ANXA11 ANXA2 ANXA3 ANXA4 ANXA5 ANXA6 ANXA7 ANXA9 AP1G1 AP1M2 AP2A1 AP2B1
AP3D1 APOA1 APOA2 APOA4 APOB APOC2 APOC3 APOE ARAP1 ARCN1 ARF1 ARF4 ARHGAP35 ARHGAP8 ARHGEF10L ARL1 ARL2 ARL6IP1 ARL8A ASAH1 ASPSCR1 ATG5 ATG7 ATM ATP6V0C
ATP6V0D1 ATP6V1A ATP6V1B2 ATP6V1C1 ATP6V1C2 ATP6V1D ATP6V1E1 ATP6V1G1 ATP6V1H BAZ1A BAZ1B BCAP29 BCAP31 BCCIP BET1 BIN1 BLOC1S5 BLOC1S6 CAB39 CACYBP CADPS2 CALR CANX CASK CCDC50
CCND1 CDC42 CDC42BPB CDC5L CDIPT CDK1 CDK4 CDK5 CENPV CFL1 CHD3 CHD4 CHMP1A CHMP1B CHMP2A CHMP5 CHP1 CISD2 CKAP5 CLTA CLTC CNN2 CNPY3 COG3 COG4
COMMD3 COPB1 COPB2 COPE COPG1 COPZ1 CPNE1 CPNE3 CSNK1A1 CSNK2A2 CTNNB1 CTNND1 DCTN2 DCTN3 DGKK DGKQ DIAPH1 DIDO1 DNM2 DNMBP DOCK1 DOCK5 DOCK6 DST DUSP3
DYNC1H1 DYNC1I2 DYNC1LI2 ECSIT EHD1 EHD4 EIF2B1 EIF2B2 EIF2B3 EIF2B4 EIF2B5 EIF2D ELMO3 EPB41L2 EPHA2 EPS8 EPS8L2 EPS8L3 ERGIC1 ERGIC3 ERLIN1 ERLIN2 EXOC1 EXOC2 EXOC3
EXOC4 EXOC5 EXOC6 EXOC7 EXOC8 FGD4 FLNB FLOT1 FNBP1L FRMPD3 GAA GBF1 GDI2 GIGYF2 GLYR1 GNA11 GNAI1 GNAI2 GNAI3 GNAS GNB1 GOLIM4 GOLPH3 GOPC GOSR1
GOSR2 GPC1 GPC2 GPC3 GPC4 GPC5 GPC6 GPRC5A GRB2 GRIPAP1 GSK3B HCFC1 HGS HLA-C HOOK1 HSPA1B HSPG2 HTRA1 HTT ILKAP IPCEF1 IQGAP1 IQGAP2 IQGAP3 IST1
JAK1 KIF1A KIF20B KIF2A KIF4A KIF5B KIFC1 KLC1 KLC2 KLC4 LAMP1 LGMN LGR5 LIN7C LMO7 LRCH4 MAD2L1 MAP2K3 MAP2K4 MAPK1 MAPK14 MAPK3 MAPK7 MAPK8 MAPK8IP3
MAPKAPK3 MAPRE1 MARK2 MCM2 MOSPD2 MTOR MVP MYH9 MYO7B MYOF NAPG NCAPG NIBAN2 NRAS NRBP1 NSF NSMCE3 NUDC NUP50 OSBP OSBPL10 PDCD4 PDCD6 PDCD6IP PDS5A
PDS5B PGAM5 PHB1 PHB2 PIK3C2B PIK3R1 PIN1 PITPNA PITPNB PKN2 PLA2G4A PLA2G4B PLEC PLEK2 PLEKHA2 PLEKHA5 PLEKHA7 PLEKHF2 PLEKHG3 PLEKHH1 PLIN3 PLS1 PPM1A PPP1CA PPP1CB
PPP1R7 PPP1R9B PPP2CA PPP4R3A PPP5C PRAF2 PRKAB1 PRKAG1 PRKAR2A PRKCD PRKDC PSEN1 PTK2 PTP4A1 PTPN1 RAB10 RAB11B RAB13 RAB14 RAB17 RAB18 RAB19 RAB1A RAB21 RAB23
RAB2A RAB33B RAB35 RAB3GAP1 RAB43 RAB5A RAB5B RAB5C RAB6A RAB7A RAB8A RAB9A RABAC1 RABEP1 RABL3 RABL6 RAC1 RACGAP1 RACK1 RALA RALB RAN RANBP1 RANBP17 RANGAP1
RAP1A RAP1GDS1 RAP2B RAPGEF4 RASL11A RBX1 RHEB RHOA RHOT1 RHOT2 RIF1 RIMS1 RINT1 RMND1 RPS6KA5 RRAS2 RSF1 RSU1 RTN3 SACM1L SAR1A SCAMP1 SCAMP2 SCAMP3 SCARB2
SCFD1 SCFD2 SCP2 SDC1 SDC2 SDC3 SDC4 SDF4 SEC22B SEC23A SEC31A SEC61A1 SEC61B SEL1L SEPTIN10 SEPTIN11 SEPTIN14 SEPTIN2 SEPTIN7 SEPTIN8 SEPTIN9 SFT2D3 SGK3 SHB SIGMAR1
SKP1 SLC25A33 SLC30A9 SMAD2 SMAD4 SMC1A SMC2 SMC3 SMC4 SNAP23 SNF8 SNPH SNX1 SNX12 SNX13 SNX14 SNX2 SNX3 SNX4 SNX5 SPECC1L SPTBN1 STAG1 STAM STAMBPL1
STARD10 STARD5 STAT1 STAT3 STEAP3 STOML2 STX12 STX16 STX17 STX18 STX3 STX4 STX5 STXBP2 STXBP3 SWAP70 SYK SYNE2 SYNJ2BP TAGLN2 TAP1 TAP2 TBC1D4 TEC TFRC
TJP1 TJP2 TLN1 TLN2 TM9SF1 TMED10 TNFAIP8 TOM1 TP53BP2 TPX2 TRAPPC3 TRAPPC4 TRIM24 TRIM28 TRRAP TXLNA TXLNG UBC UCHL3 UHRF1 ULK3 UNC93B1 URGCP USE1 USH1C
USP8 USP9X VAC14 VAMP3 VAMP7 VAMP8 VAPA VAPB VASP VAV2 VIPAS39 VPS16 VPS18 VPS25 VPS26A VPS28 VPS29 VPS33A VPS33B VPS35 VPS36 VPS37B VPS4A VPS4B VPS51
VTA1 VTI1A WASF2 WASHC2A WASL XPO4 XPO7 XPOT ZFPL1 ZFYVE1 ZW10 ZWILCH ZWINT
